Organism: Danio rerio
Source: ZFIN single-gene phenotypes, by affected structure or process
Aspect: biological process

Genes whose perturbation gives this phenotype (2):
- gja2 (gap junction protein, alpha 2): (amplitude) gja2<mi264/mi264>; nkGCaMPHS4aTg; nkhspGFF28bEt ZDB-PUB-111122-6
- mybpc1 (myosin binding protein C1): (decreased process quality) WT + MO1-mybpc1 ZDB-PUB-130805-21

Phenotype: slow-twitch skeletal muscle fiber contraction
A process in which force is generated within slow-twitch skeletal muscle tissue, resulting in a change in muscle geometry. Force generation involves a chemo-mechanical energy conversion step that is carried out by the actin/myosin complex activity, which generates force through ATP hydrolysis. The slow-twitch skeletal muscle is characterized by slow time parameters, low force development and resistance to fatigue.
Identifier: GO:0031444
Synonyms: slow-twitch skeletal muscle fibre contraction
Parent terms: is a twitch skeletal muscle contraction
